Organism: Homo sapiens
Source: Enrichr library DisGeNET
Set type: genes associated with a disease
Resource: https://www.disgenet.org

Genes (234):
A2M ABCA1 ABCA7 ABCB1 ABCC11 ABCC4 ABCC8 ABCG2 ACE ACHE ADAM10 AGER ALB ANO5 APBA1 APBA2 APCS APLP1 APLP2 APOA1 APOB APOE APP AQP4 ATCAY
B2M BACE1 BCHE BCL2 BDNF BGN BRCA2 BRD4 C20orf181 C5AR1 C9orf72 CALB1 CALCA CAP1 CASP3 CAST CCL2 CCL5 CCR2 CD33 CD44 CD68 CDA CEBPD CERT1
CHAT CHRM3 CLU CNR2 COL25A1 CSF2 CST2 CST3 CST5 CST6 CTAA1 CTSB CTSD CTSK CTSZ CYP27A1 CYP2B6 CYP46A1 DCN DCTN4 DDR1 DKK1 DUSP26 DYSF EHMT1
ENO2 ESCO1 FANCD2 FANCF FLAD1 FLOT1 FSIP1 FZD5 GAL GCG GFAP GFPT1 GGTLC1 GIP GLP1R GNAI1 GRN GSN GTF2H1 HACD1 HOOK1 HOOK2 HOOK3 HSD17B10 HSPB1
HSPB2 HSPB3 HT HTR2A HTT IAPP IDE IFNG IL1A IL1B IL4 IL6 INS ITGAM ITGAX ITM2B KHDRBS1 LAMC2 LDLR LNPEP LOC102724197 LRP2 LXN LYZ MAOB
MAPK14 MAPT MBP MCIDAS MIR132 MME MMP14 MMP2 MMP9 MOK MT-CO1 MT2A MT3 MTNR1B NELFE NEU1 NFIA NFIB NFIC NFIX NGF NOS2 NR0B1 NT5C1A NUP214
NUP62 OGA OLFM1 PAWR PIK3R3 PITRM1 PLG PPARG PRKCE PRNP PSEN1 PSEN2 PTGS1 PTGS2 PTPN13 PTPRC RAPGEF5 RELN RENBP RIMS2 RMDN1 RMDN2 RMDN3 S100A1 S100A12
S100A6 S100A8 S100A9 S100B SAA1 SCFV SDS SEMA6A SERPINA1 SERPINA13P SERPINA3 SERPINB6 SERPINC1 SERPINE1 SERPING1 SERPINH1 SH2D1A SLC2A1 SLC30A3 SLC7A11 SMUG1 SNAP25 SNCA SOD2 SORBS1
SORL1 SPEN SQSTM1 STMN2 SUCLA2 SYBU SYNJ1 SYP TARDBP TDO2 TF TFEB TGFB1 TGFBI THBS4 THY1 TLR4 TMEM176B TNF TRE-TTC3-1 TREH TREM2 TSHZ1 TSPO TTR
UBB UBE3A USP9X VIM VSNL1 VWF WNT5A YY1 ZGLP1

Set: Plaque, Amyloid
